Organism: Homo sapiens
Source: Enrichr library GeDiPNet 2023
Set type: genes associated with a disease
Resource: http://gedipnet.bicnirrh.res.in/

Genes (14):
NTF3, GRM5, CAT, CHRM2, MMP2, MMP9, MME, TLR4, SGK1, TGFB1, HGF, CASP3, LEPR, INSR

Gene list: Diabetic Autonomic Neuropathy
